Structure: anterior endoderm (part 1 of 2)
Species: Drosophila melanogaster
Database: Alliance of Genome Resources curated wild-type expression
Description: The anterior part of the endoderm from its invagination during stage 7 to the epithelial-to-mesenchymal transition in late stage 8 when it become anterior midgut primordium. The invaginating anterior endoderm makes a short furrow that forms the cross bar of a T whose stem is the ventral furrow. After invagination, the cells divide once before the mesenchymal to epithelial transition.
Identifier: FBbt:00005559
Synonyms: antEndo
Parent terms: is a multicellular structure; part of endoderm; part of stage 7 embryo; part of stage 8 embryo

Genes expressed here (631):
- crol: (embryonic stage 10, RNA in situ); (embryonic stage 9, RNA in situ)
- Dnz1: (embryonic stage 9, RNA in situ); (embryonic stage 10, RNA in situ)
- KrT95D: (embryonic stage 9, RNA in situ); (embryonic stage 10, RNA in situ)
- rngo: (embryonic stage 9, RNA in situ); (embryonic stage 10, RNA in situ)
- Egm: (embryonic stage 10, RNA in situ); (embryonic stage 9, RNA in situ)
- TM9SF2: (embryonic stage 9, RNA in situ); (embryonic stage 10, RNA in situ)
- Tep4: (embryonic stage 9, RNA in situ); (embryonic stage 10, RNA in situ)
- fkh: (embryonic stage 9, RNA in situ); (embryonic stage 10, RNA in situ)
- mRpL22: (embryonic stage 10, RNA in situ); (embryonic stage 9, RNA in situ)
- Polr2E: (embryonic stage 9, RNA in situ); (embryonic stage 10, RNA in situ)
- CCT6: (embryonic stage 9, RNA in situ); (embryonic stage 10, RNA in situ)
- sle: (embryonic stage 10, RNA in situ); (embryonic stage 9, RNA in situ)
- COX7B: (embryonic stage 10, RNA in situ); (embryonic stage 9, RNA in situ)
- TER94: (embryonic stage 9, RNA in situ); (embryonic stage 10, RNA in situ)
- Elp4: (embryonic stage 9, RNA in situ); (embryonic stage 10, RNA in situ)
- clu: (embryonic stage 9, RNA in situ); (embryonic stage 10, RNA in situ)
- CG9630: (embryonic stage 10, RNA in situ); (embryonic stage 9, RNA in situ)
- Cyp310a1: (embryonic stage 10, RNA in situ); (embryonic stage 9, RNA in situ)
- TSG101: (embryonic stage 10, RNA in situ); (embryonic stage 9, RNA in situ)
- CSN6: (embryonic stage 10, RNA in situ); (embryonic stage 9, RNA in situ)
- CG5033: (embryonic stage 9, RNA in situ); (embryonic stage 10, RNA in situ)
- mew: (embryonic stage 9, RNA in situ); (embryonic stage 10, RNA in situ)
- Pef: (embryonic stage 9, RNA in situ); (embryonic stage 10, RNA in situ)
- CHOp24: (embryonic stage 9, RNA in situ); (embryonic stage 10, RNA in situ)
- La: (embryonic stage 10, RNA in situ); (embryonic stage 9, RNA in situ)
- CG5114: (embryonic stage 9, RNA in situ); (embryonic stage 10, RNA in situ)
- EloB: (embryonic stage 10, RNA in situ); (embryonic stage 9, RNA in situ)
- RFeSP: (embryonic stage 9, RNA in situ); (embryonic stage 10, RNA in situ)
- REG (Proteasome regulator gamma): (embryonic stage 10, RNA in situ); (embryonic stage 9, RNA in situ)
- CG42724: (embryonic stage 10, RNA in situ); (embryonic stage 9, RNA in situ)
- E2f2: (embryonic stage 10, RNA in situ); (embryonic stage 9, RNA in situ)
- Rpn8: (embryonic stage 10, RNA in situ); (embryonic stage 9, RNA in situ)
- Btk: (embryonic stage 9, RNA in situ); (embryonic stage 10, RNA in situ)
- l(3)04053: (embryonic stage 9, RNA in situ); (embryonic stage 10, RNA in situ)
- Sms: (embryonic stage 9, RNA in situ); (embryonic stage 10, RNA in situ)
- bbg: (embryonic stage 10, RNA in situ); (embryonic stage 9, RNA in situ)
- oaf: (embryonic stage 10, RNA in situ); (embryonic stage 9, RNA in situ)
- l(1)G0004: (embryonic stage 9, RNA in situ); (embryonic stage 10, RNA in situ)
- Neb-cGP: (embryonic stage 9, RNA in situ); (embryonic stage 10, RNA in situ)
- NimC4: (embryonic stage 10, RNA in situ); (embryonic stage 9, RNA in situ)
- bin3: (embryonic stage 10, RNA in situ); (embryonic stage 9, RNA in situ)
- srp: (embryonic stage 9, RNA in situ); (embryonic stage 10, RNA in situ)
- Hsdl2: (embryonic stage 9, RNA in situ); (embryonic stage 10, RNA in situ)
- IleRS: (embryonic stage 10, RNA in situ); (embryonic stage 9, RNA in situ)
- CrebA: (embryonic stage 10, RNA in situ); (embryonic stage 9, RNA in situ)
- CG10286: (embryonic stage 10, RNA in situ); (embryonic stage 9, RNA in situ)
- alien: (embryonic stage 9, RNA in situ); (embryonic stage 10, RNA in situ)
- mask: (embryonic stage 10, RNA in situ); (embryonic stage 9, RNA in situ)
- SelR: (embryonic stage 10, RNA in situ); (embryonic stage 9, RNA in situ)
- CG14427: (embryonic stage 9, RNA in situ); (embryonic stage 10, RNA in situ)
- Pdhb (Pyruvate dehydrogenase E1 beta subunit): (embryonic stage 9, RNA in situ); (embryonic stage 10, RNA in situ)
- l(3)neo38: (embryonic stage 10, RNA in situ); (embryonic stage 9, RNA in situ)
- bou: (embryonic stage 10, RNA in situ); (embryonic stage 9, RNA in situ)
- CG8545 (uncharacterized protein): (embryonic stage 9, RNA in situ); (embryonic stage 10, RNA in situ)
- CaMKII (Calcium/calmodulin-dependent protein kinase II): (embryonic stage 10, RNA in situ); (embryonic stage 9, RNA in situ)
- Gmppa: (embryonic stage 9, RNA in situ); (embryonic stage 10, RNA in situ)
- alphaTub67C: (embryonic stage 9, RNA in situ); (embryonic stage 10, RNA in situ)
- puml (pummelig): (embryonic stage 10, RNA in situ); (embryonic stage 9, RNA in situ)
- CG5498: (embryonic stage 9, RNA in situ); (embryonic stage 10, RNA in situ)
- CG6724: (embryonic stage 10, RNA in situ); (embryonic stage 9, RNA in situ)
- CYLD: (embryonic stage 7, immunohistochemistry) PMID:17553907
- stumps (stumps): (embryonic stage 9, RNA in situ); (embryonic stage 10, RNA in situ)
- CCT8: (embryonic stage 10, RNA in situ); (embryonic stage 9, RNA in situ)
- cwo: (embryonic stage 10, RNA in situ); (embryonic stage 9, RNA in situ)
- CG11076: (embryonic stage 10, RNA in situ); (embryonic stage 9, RNA in situ)
- Prosalpha6 (Proteasome alpha6 subunit): (embryonic stage 9, RNA in situ); (embryonic stage 10, RNA in situ)
- Art3: (embryonic stage 9, RNA in situ); (embryonic stage 10, RNA in situ)
- CG10903: (embryonic stage 9, RNA in situ); (embryonic stage 10, RNA in situ)
- CG4036: (embryonic stage 10, RNA in situ); (embryonic stage 9, RNA in situ)
- Tom40: (embryonic stage 10, RNA in situ); (embryonic stage 9, RNA in situ)
- CG13850: (embryonic stage 9, RNA in situ); (embryonic stage 10, RNA in situ)
- zuc (zucchini): (embryonic stage 9, RNA in situ); (embryonic stage 10, RNA in situ)
- scat: (embryonic stage 9, RNA in situ); (embryonic stage 10, RNA in situ)
- Catsup: (embryonic stage 10, RNA in situ); (embryonic stage 9, RNA in situ)
- CG12608: (embryonic stage 10, RNA in situ); (embryonic stage 9, RNA in situ)
- ref(2)P: (embryonic stage 9, RNA in situ); (embryonic stage 10, RNA in situ)
- Ak2: (embryonic stage 10, RNA in situ); (embryonic stage 9, RNA in situ)
- Myc: (embryonic stage 10, RNA in situ); (embryonic stage 9, RNA in situ)
- TH1: (embryonic stage 10, RNA in situ); (embryonic stage 9, RNA in situ)
- CG1463: (embryonic stage 10, RNA in situ); (embryonic stage 9, RNA in situ)
- dock: (embryonic stage 10, RNA in situ); (embryonic stage 9, RNA in situ)
- bsk: (embryonic stage 9, RNA in situ); (embryonic stage 10, RNA in situ)
- Ilp4: (embryonic stage 10, RNA in situ); (embryonic stage 9, RNA in situ)
- CG9667: (embryonic stage 10, RNA in situ); (embryonic stage 9, RNA in situ)
- CG30349: (embryonic stage 10, RNA in situ); (embryonic stage 9, RNA in situ)
- Vps35: (embryonic stage 9, RNA in situ); (embryonic stage 10, RNA in situ)
- CCT5: (embryonic stage 10, RNA in situ); (embryonic stage 9, RNA in situ)
- ApepP: (embryonic stage 10, RNA in situ); (embryonic stage 9, RNA in situ)
- CG31937: (embryonic stage 9, RNA in situ); (embryonic stage 10, RNA in situ)
- CG1542: (embryonic stage 10, RNA in situ); (embryonic stage 9, RNA in situ)
- CG11444: (embryonic stage 10, RNA in situ); (embryonic stage 9, RNA in situ)
- Hph: (embryonic stage 9, RNA in situ); (embryonic stage 10, RNA in situ)
- CG12091: (embryonic stage 9, RNA in situ); (embryonic stage 10, RNA in situ)
- larp: (embryonic stage 9, RNA in situ); (embryonic stage 8, immunohistochemistry) PMID:10878606; 2 more
- Idgf4: (embryonic stage 9, RNA in situ); (embryonic stage 10, RNA in situ)
- CG1671: (embryonic stage 9, RNA in situ); (embryonic stage 10, RNA in situ)
- Snr1: (embryonic stage 10, RNA in situ); (embryonic stage 9, RNA in situ)
- CG43367: (embryonic stage 10, RNA in situ); (embryonic stage 9, RNA in situ)
- sala: (embryonic stage 9, RNA in situ); (embryonic stage 10, RNA in situ)
- Pepck2: (embryonic stage 10, RNA in situ); (embryonic stage 9, RNA in situ)
- milt: (embryonic stage 9, RNA in situ); (embryonic stage 10, RNA in situ)
- ppl (pumpless): (embryonic stage 9, RNA in situ); (embryonic stage 10, RNA in situ)
- Sec13: (embryonic stage 9, RNA in situ); (embryonic stage 10, RNA in situ)
- porin: (embryonic stage 10, RNA in situ); (embryonic stage 9, RNA in situ)
- AP-2sigma: (embryonic stage 10, RNA in situ); (embryonic stage 9, RNA in situ)
- row: (embryonic stage 10, RNA in situ); (embryonic stage 9, RNA in situ)
- SNF4Agamma: (embryonic stage 9, RNA in situ); (embryonic stage 10, RNA in situ)
- feo: (embryonic stage 9, RNA in situ); (embryonic stage 10, RNA in situ)
- Afg3l2: (embryonic stage 10, RNA in situ); (embryonic stage 9, RNA in situ)
- CG42336: (embryonic stage 9, RNA in situ); (embryonic stage 10, RNA in situ)
- CG2841: (embryonic stage 9, RNA in situ); (embryonic stage 10, RNA in situ)
- Csl4: (embryonic stage 9, RNA in situ); (embryonic stage 10, RNA in situ)
- deltaCOP: (embryonic stage 9, RNA in situ); (embryonic stage 10, RNA in situ)
- CG31431: (embryonic stage 9, RNA in situ); (embryonic stage 10, RNA in situ)
- Ns3: (embryonic stage 9, RNA in situ); (embryonic stage 10, RNA in situ)
- Ogdh: (embryonic stage 10, RNA in situ); (embryonic stage 9, RNA in situ)
- Usp5: (embryonic stage 9, RNA in situ); (embryonic stage 10, RNA in situ)
- CG32625 (uncharacterized protein): (embryonic stage 10, RNA in situ); (embryonic stage 9, RNA in situ)
- CG32486: (embryonic stage 9, RNA in situ); (embryonic stage 10, RNA in situ)
- CG18754: (embryonic stage 9, RNA in situ); (embryonic stage 10, RNA in situ)
- CG7379: (embryonic stage 10, RNA in situ); (embryonic stage 9, RNA in situ)
- CG31365: (embryonic stage 10, RNA in situ); (embryonic stage 9, RNA in situ)
- Arpc1: (embryonic stage 10, RNA in situ); (embryonic stage 9, RNA in situ)
- dind: (embryonic stage 10, RNA in situ); (embryonic stage 9, RNA in situ)
- Mcad: (embryonic stage 10, RNA in situ); (embryonic stage 9, RNA in situ)
- l(2)SH0834: (embryonic stage 10, RNA in situ); (embryonic stage 9, RNA in situ)
- l(2)34Fd: (embryonic stage 10, RNA in situ); (embryonic stage 9, RNA in situ)
- CtsF: (embryonic stage 10, RNA in situ); (embryonic stage 9, RNA in situ)
- PolQ: (embryonic stage 9, RNA in situ); (embryonic stage 10, RNA in situ)
- CG10939: (embryonic stage 9, RNA in situ); (embryonic stage 10, RNA in situ)
- CG5290: (embryonic stage 9, RNA in situ); (embryonic stage 10, RNA in situ)
- Orp8: (embryonic stage 9, RNA in situ); (embryonic stage 10, RNA in situ)
- CG31809: (embryonic stage 10, RNA in situ); (embryonic stage 9, RNA in situ)
- SppL: (embryonic stage 9, RNA in situ); (embryonic stage 10, RNA in situ)
- nero: (embryonic stage 9, RNA in situ); (embryonic stage 10, RNA in situ)
- Rbf2: (embryonic stage 9, RNA in situ); (embryonic stage 10, RNA in situ)
- CG13667: (embryonic stage 10, RNA in situ); (embryonic stage 9, RNA in situ)
- CG34164: (embryonic stage 10, RNA in situ); (embryonic stage 9, RNA in situ)
- twr (twisted bristles roughened eye): (embryonic stage 10, RNA in situ); (embryonic stage 9, RNA in situ)
- CG9799: (embryonic stage 9, RNA in situ); (embryonic stage 10, RNA in situ)
- CG15098: (embryonic stage 10, RNA in situ); (embryonic stage 9, RNA in situ)
- ArgRS: (embryonic stage 9, RNA in situ); (embryonic stage 10, RNA in situ)
- Polr2K: (embryonic stage 10, RNA in situ); (embryonic stage 9, RNA in situ)
- Sox14: (embryonic stage 10, RNA in situ); (embryonic stage 9, RNA in situ)
- CG12909: (embryonic stage 10, RNA in situ); (embryonic stage 9, RNA in situ)
- GEFmeso: (embryonic stage 9, RNA in situ); (embryonic stage 10, RNA in situ)
- indra: (embryonic stage 9, RNA in situ); (embryonic stage 10, RNA in situ)
- Mkk4: (embryonic stage 10, RNA in situ); (embryonic stage 9, RNA in situ)
- drk: (embryonic stage 10, RNA in situ); (embryonic stage 9, RNA in situ)
- fok: (embryonic stage 9, RNA in situ); (embryonic stage 10, RNA in situ)
- Dph1: (embryonic stage 10, RNA in situ); (embryonic stage 9, RNA in situ)
- CG4364: (embryonic stage 9, RNA in situ); (embryonic stage 10, RNA in situ)
- Rbbp5: (embryonic stage 10, RNA in situ); (embryonic stage 9, RNA in situ)
- CG8388: (embryonic stage 10, RNA in situ); (embryonic stage 9, RNA in situ)
- CG5021: (embryonic stage 10, RNA in situ); (embryonic stage 9, RNA in situ)
- ATPsyndelta: (embryonic stage 10, RNA in situ); (embryonic stage 9, RNA in situ)
- pug: (embryonic stage 9, RNA in situ); (embryonic stage 10, RNA in situ)
- CG1663: (embryonic stage 9, RNA in situ); (embryonic stage 10, RNA in situ)
- CG1785: (embryonic stage 9, RNA in situ); (embryonic stage 10, RNA in situ)
- Pfrx: (embryonic stage 10, RNA in situ); (embryonic stage 9, RNA in situ)
- Nap1: (embryonic stage 9, RNA in situ); (embryonic stage 10, RNA in situ)
- ps: (embryonic stage 9, RNA in situ); (embryonic stage 10, RNA in situ)
- CG3436: (embryonic stage 9, RNA in situ); (embryonic stage 10, RNA in situ)
- Pex1: (embryonic stage 9, RNA in situ); (embryonic stage 10, RNA in situ)
- CG8635: (embryonic stage 9, RNA in situ); (embryonic stage 10, RNA in situ)
- ttk: (embryonic stage 10, RNA in situ); (embryonic stage 9, RNA in situ)
- Idgf6: (embryonic stage 9, RNA in situ); (embryonic stage 10, RNA in situ)
- CG8064: (embryonic stage 10, RNA in situ); (embryonic stage 9, RNA in situ)
- CG31917: (embryonic stage 9, RNA in situ); (embryonic stage 10, RNA in situ)
- CG14641: (embryonic stage 10, RNA in situ); (embryonic stage 9, RNA in situ)
- atl: (embryonic stage 10, RNA in situ); (embryonic stage 9, RNA in situ)
- nst: (embryonic stage 10, RNA in situ); (embryonic stage 9, RNA in situ)
- CG4069: (embryonic stage 10, RNA in situ); (embryonic stage 9, RNA in situ)
- Adf1 (Adh transcription factor 1): (embryonic stage 10, RNA in situ); (embryonic stage 9, RNA in situ)
- CG7970: (embryonic stage 10, RNA in situ); (embryonic stage 9, RNA in situ)
- CG8960: (embryonic stage 10, RNA in situ); (embryonic stage 9, RNA in situ)
- GCS2alpha: (embryonic stage 9, RNA in situ); (embryonic stage 10, RNA in situ)
- CCT4: (embryonic stage 10, RNA in situ); (embryonic stage 9, RNA in situ)
- Gdh: (embryonic stage 10, RNA in situ); (embryonic stage 9, RNA in situ)
- l(2)k01209: (embryonic stage 10, RNA in situ); (embryonic stage 9, RNA in situ)
- CG14722: (embryonic stage 10, RNA in situ); (embryonic stage 9, RNA in situ)
- CG3663: (embryonic stage 10, RNA in situ); (embryonic stage 9, RNA in situ)
- Sf3a2: (embryonic stage 10, RNA in situ); (embryonic stage 9, RNA in situ)
- Ccdc58 (Coiled-coil domain-containing 58): (embryonic stage 10, RNA in situ); (embryonic stage 9, RNA in situ)
- CG10747: (embryonic stage 9, RNA in situ); (embryonic stage 10, RNA in situ)
- wcd: (embryonic stage 9, RNA in situ); (embryonic stage 10, RNA in situ)
- CG1146: (embryonic stage 9, RNA in situ); (embryonic stage 10, RNA in situ)
- CG32409: (embryonic stage 10, RNA in situ); (embryonic stage 9, RNA in situ)
- klu: (embryonic stage 9, RNA in situ); (embryonic stage 10, RNA in situ)
- Zn72D: (embryonic stage 9, RNA in situ); (embryonic stage 10, RNA in situ)
- Muted: (embryonic stage 9, RNA in situ); (embryonic stage 10, RNA in situ)
- mRpS7: (embryonic stage 9, RNA in situ); (embryonic stage 10, RNA in situ)
- PQBP1: (embryonic stage 9, RNA in situ); (embryonic stage 10, RNA in situ)
- MICU1: (embryonic stage 10, RNA in situ); (embryonic stage 9, RNA in situ)
- Glys: (embryonic stage 10, RNA in situ); (embryonic stage 9, RNA in situ)
- CG43394: (embryonic stage 10, RNA in situ); (embryonic stage 9, RNA in situ)
- Ctps: (embryonic stage 10, RNA in situ); (embryonic stage 9, RNA in situ)
- CG7071: (embryonic stage 9, RNA in situ); (embryonic stage 10, RNA in situ)
- Nup93-2: (embryonic stage 9, RNA in situ); (embryonic stage 10, RNA in situ)
- ATPsyngamma: (embryonic stage 9, RNA in situ); (embryonic stage 10, RNA in situ)
- CG4627: (embryonic stage 10, RNA in situ); (embryonic stage 9, RNA in situ)
- SC35: (embryonic stage 9, RNA in situ); (embryonic stage 10, RNA in situ)
- mEFG1: (embryonic stage 10, RNA in situ); (embryonic stage 9, RNA in situ)
- CG13784: (embryonic stage 10, RNA in situ); (embryonic stage 9, RNA in situ)
- Atg1 (Autophagy-related 1): (embryonic stage 9, RNA in situ); (embryonic stage 10, RNA in situ)
- CG14414: (embryonic stage 10, RNA in situ); (embryonic stage 9, RNA in situ)
- CG31522: (embryonic stage 9, RNA in situ); (embryonic stage 10, RNA in situ)
- ZAP3: (embryonic stage 9, RNA in situ); (embryonic stage 10, RNA in situ)
- Pcyt1: (embryonic stage 10, RNA in situ); (embryonic stage 9, RNA in situ)
- CG2162: (embryonic stage 9, RNA in situ); (embryonic stage 10, RNA in situ)
- Lime: (embryonic stage 9, RNA in situ); (embryonic stage 10, RNA in situ)
- CG4972: (embryonic stage 9, RNA in situ); (embryonic stage 10, RNA in situ)
- mRpS26: (embryonic stage 10, RNA in situ); (embryonic stage 9, RNA in situ)
- Gapdh1: (embryonic stage 10, RNA in situ); (embryonic stage 9, RNA in situ)
- mRpL37: (embryonic stage 9, RNA in situ); (embryonic stage 10, RNA in situ)
- Grx5: (embryonic stage 9, RNA in situ); (embryonic stage 10, RNA in situ)
- Gbs-70E: (embryonic stage 10, RNA in situ); (embryonic stage 9, RNA in situ)
- RnpS1: (embryonic stage 9, RNA in situ); (embryonic stage 10, RNA in situ)
- mRpL9: (embryonic stage 9, RNA in situ); (embryonic stage 10, RNA in situ)
- Rpt5: (embryonic stage 10, RNA in situ); (embryonic stage 9, RNA in situ)
- ND-B14: (embryonic stage 10, RNA in situ); (embryonic stage 9, RNA in situ)
- atos: (embryonic stage 10, RNA in situ); (embryonic stage 9, RNA in situ)
- CG8036: (embryonic stage 9, RNA in situ); (embryonic stage 10, RNA in situ)
- ND-ASHI: (embryonic stage 9, RNA in situ); (embryonic stage 10, RNA in situ)
- Wdr33: (embryonic stage 9, RNA in situ); (embryonic stage 10, RNA in situ)
- brwl: (embryonic stage 9, RNA in situ); (embryonic stage 10, RNA in situ)
- Nhe2: (embryonic stage 9, RNA in situ); (embryonic stage 10, RNA in situ)
- cmb: (embryonic stage 10, RNA in situ); (embryonic stage 9, RNA in situ)
- Cyp305a1: (embryonic stage 9, RNA in situ); (embryonic stage 10, RNA in situ)
- Sema1a: (embryonic stage 9, RNA in situ); (embryonic stage 10, RNA in situ)
- CG9143: (embryonic stage 9, RNA in situ); (embryonic stage 10, RNA in situ)
- mRpS28: (embryonic stage 9, RNA in situ); (embryonic stage 10, RNA in situ)
- zip: (embryonic stage 10, RNA in situ); (embryonic stage 9, RNA in situ)
- CG9953: (embryonic stage 9, RNA in situ); (embryonic stage 10, RNA in situ)
- apt: (embryonic stage 9, RNA in situ); (embryonic stage 10, RNA in situ)
- Urod: (embryonic stage 9, RNA in situ); (embryonic stage 10, RNA in situ)
- Fkbp39: (embryonic stage 10, RNA in situ); (embryonic stage 9, RNA in situ)
- CG7987: (embryonic stage 10, RNA in situ); (embryonic stage 9, RNA in situ)
- awd: (embryonic stage 10, RNA in situ); (embryonic stage 9, RNA in situ)
- Dcp-1: (embryonic stage 9, RNA in situ); (embryonic stage 10, RNA in situ)
- Not1: (embryonic stage 9, RNA in situ); (embryonic stage 10, RNA in situ)
- U3-55K: (embryonic stage 10, RNA in situ); (embryonic stage 9, RNA in situ)
- CG17328: (embryonic stage 10, RNA in situ); (embryonic stage 9, RNA in situ)
- asf1: (embryonic stage 9, RNA in situ); (embryonic stage 10, RNA in situ)
- Rtnl1: (embryonic stage 10, RNA in situ); (embryonic stage 9, RNA in situ)
- CG5641: (embryonic stage 10, RNA in situ); (embryonic stage 9, RNA in situ)
- CG11583: (embryonic stage 9, RNA in situ); (embryonic stage 10, RNA in situ)
- ThrRS: (embryonic stage 9, RNA in situ); (embryonic stage 10, RNA in situ)
- CG34132: (embryonic stage 10, RNA in situ); (embryonic stage 9, RNA in situ)
- CG10631: (embryonic stage 10, RNA in situ); (embryonic stage 9, RNA in situ)
- ND-42: (embryonic stage 10, RNA in situ); (embryonic stage 9, RNA in situ)
- ATPsynO: (embryonic stage 9, RNA in situ); (embryonic stage 10, RNA in situ)
- dve: (embryonic stage 10, RNA in situ); (embryonic stage 9, RNA in situ)
- Bsg: (embryonic stage 10, RNA in situ); (embryonic stage 9, RNA in situ)
- CG7215 (uncharacterized protein): (embryonic stage 9, RNA in situ); (embryonic stage 10, RNA in situ)
- koi: (embryonic stage 9, RNA in situ); (embryonic stage 10, RNA in situ)
- CG8366: (embryonic stage 9, RNA in situ); (embryonic stage 10, RNA in situ)
- mir-31a: (embryonic stage 11, RNA in situ) PMID:16330759; (embryonic stage 10, RNA in situ) PMID:16330759; 3 more
- CG12592: (embryonic stage 9, RNA in situ); (embryonic stage 10, RNA in situ)
- CG4951: (embryonic stage 9, RNA in situ); (embryonic stage 10, RNA in situ)
- Rpn9: (embryonic stage 10, RNA in situ); (embryonic stage 9, RNA in situ)
- emei: (embryonic stage 9, RNA in situ); (embryonic stage 10, RNA in situ)
- schlank: (embryonic stage 9, RNA in situ); (embryonic stage 10, RNA in situ)
- Lint-O: (embryonic stage 9, RNA in situ); (embryonic stage 10, RNA in situ)
- CG12288: (embryonic stage 9, RNA in situ); (embryonic stage 10, RNA in situ)
- CG9330: (embryonic stage 10, RNA in situ); (embryonic stage 9, RNA in situ)
- CG1103: (embryonic stage 10, RNA in situ); (embryonic stage 9, RNA in situ)
- RPA2: (embryonic stage 10, RNA in situ); (embryonic stage 9, RNA in situ)
- Rga: (embryonic stage 9, RNA in situ); (embryonic stage 10, RNA in situ)
- mRpL39: (embryonic stage 9, RNA in situ); (embryonic stage 10, RNA in situ)
- CG12391: (embryonic stage 9, RNA in situ); (embryonic stage 10, RNA in situ)
- und: (embryonic stage 10, RNA in situ); (embryonic stage 9, RNA in situ)
- AIMP2: (embryonic stage 10, RNA in situ); (embryonic stage 9, RNA in situ)
- Prosbeta3: (embryonic stage 9, RNA in situ); (embryonic stage 10, RNA in situ)
- RPA1: (embryonic stage 9, RNA in situ); (embryonic stage 10, RNA in situ)
- spri: (embryonic stage 7, RNA in situ) PMID:11231087; (embryonic stage 8, RNA in situ) PMID:11231087; 1 more
- Sdc: (embryonic stage 9, RNA in situ); (embryonic stage 10, RNA in situ)
- eIF3j: (embryonic stage 9, RNA in situ); (embryonic stage 10, RNA in situ)
- eIF3b: (embryonic stage 10, RNA in situ); (embryonic stage 9, RNA in situ)
- exd: (embryonic stage 10, RNA in situ); (embryonic stage 9, RNA in situ)
- gb (genderblind): (embryonic stage 9, RNA in situ); (embryonic stage 10, RNA in situ)
- CG17593: (embryonic stage 9, RNA in situ); (embryonic stage 10, RNA in situ)
- l(2)k09913 (lethal (2) k09913): (embryonic stage 10, RNA in situ); (embryonic stage 9, RNA in situ)
- Ip259: (embryonic stage 10, RNA in situ); (embryonic stage 9, RNA in situ)
- Tif-IA: (embryonic stage 9, RNA in situ); (embryonic stage 10, RNA in situ)
- Cyt-b5: (embryonic stage 9, RNA in situ); (embryonic stage 10, RNA in situ)
- Prx5 (Peroxiredoxin 5): (embryonic stage 10, RNA in situ); (embryonic stage 9, RNA in situ)
- prg: (embryonic stage 10, RNA in situ); (embryonic stage 9, RNA in situ)
- RanGAP: (embryonic stage 10, RNA in situ); (embryonic stage 9, RNA in situ)
- nclb: (embryonic stage 10, RNA in situ); (embryonic stage 9, RNA in situ)
- Hpf1: (embryonic stage 9, RNA in situ); (embryonic stage 10, RNA in situ)
- l(2)09851: (embryonic stage 10, RNA in situ); (embryonic stage 9, RNA in situ)
- mRpL45: (embryonic stage 9, RNA in situ); (embryonic stage 10, RNA in situ)
- CCT3: (embryonic stage 9, RNA in situ); (embryonic stage 10, RNA in situ)
- exex: (embryonic stage 9, RNA in situ); (embryonic stage 10, RNA in situ)
- CG11857: (embryonic stage 9, RNA in situ); (embryonic stage 10, RNA in situ)
- ATPsynF: (embryonic stage 10, RNA in situ); (embryonic stage 9, RNA in situ)
- Tom20: (embryonic stage 9, RNA in situ); (embryonic stage 10, RNA in situ)
- CG32669: (embryonic stage 10, RNA in situ); (embryonic stage 9, RNA in situ)
- Oscillin: (embryonic stage 10, RNA in situ); (embryonic stage 9, RNA in situ)
- snRNP-U1-C: (embryonic stage 9, RNA in situ); (embryonic stage 10, RNA in situ)
- p47: (embryonic stage 10, RNA in situ); (embryonic stage 9, RNA in situ)
- htk: (embryonic stage 10, RNA in situ); (embryonic stage 9, RNA in situ)
- ND-15: (embryonic stage 10, RNA in situ); (embryonic stage 9, RNA in situ)
- CG4133: (embryonic stage 10, RNA in situ); (embryonic stage 9, RNA in situ)
- Ance: (embryonic stage 9, RNA in situ); (embryonic stage 10, RNA in situ)
- CG15628: (embryonic stage 10, RNA in situ); (embryonic stage 9, RNA in situ)
- ND-SGDH (NADH dehydrogenase (ubiquinone) SGDH subunit): (embryonic stage 10, RNA in situ); (embryonic stage 9, RNA in situ)
- Nopp140: (embryonic stage 9, RNA in situ); (embryonic stage 10, RNA in situ)
- Rif1: (embryonic stage 10, RNA in situ); (embryonic stage 9, RNA in situ)
- Noc3: (embryonic stage 10, RNA in situ); (embryonic stage 9, RNA in situ)
- CG3198: (embryonic stage 9, RNA in situ); (embryonic stage 10, RNA in situ)
- Sec24CD: (embryonic stage 9, RNA in situ); (embryonic stage 10, RNA in situ)
- wls: (embryonic stage 9, RNA in situ); (embryonic stage 10, RNA in situ)
- Dyrk2: (embryonic stage 9, RNA in situ); (embryonic stage 10, RNA in situ)
- Sam-S: (embryonic stage 9, RNA in situ); (embryonic stage 10, RNA in situ)
- Inx3: (embryonic stage 10, RNA in situ); (embryonic stage 9, RNA in situ)
- cib: (embryonic stage 9, RNA in situ); (embryonic stage 10, RNA in situ)
